# ZBTB1 (zinc finger and BTB domain containing 1)

Organism: Homo sapiens
Source: ChEA3 tissue library, heart
Content: genes co-expressed with the factor in samples of this tissue

Co-expressed genes (300):
AGGF1 SPTY2D1 CEPT1 KRIT1 ZNF615 ATF2 DHX29 UHRF2 ACVR2A ZNF790 THUMPD1 EDRF1 MCPH1 CDC40 ZNF470 CUL5 MORC3 MFAP3 MIER3 ZBTB35 METTL6 GNB4 ZNF28 ZNF12 GPATCH2L
LRRC58 ZNF304 AP5M1 ZDHHC20 TTC21B RAB11FIP2 ZNF140 KRABD5 ZNF549 USP6NL PUS7L RBAK ZNF623 NSUN3 LMBR1 ZMYM4 POLK ZNF548 CREB1 SUZ12 ZNF14 SMAD5 WRN POLR2B RAD50
ZNF17 MIA3 LONP2 API5 ZNF33A ZNF721 ZNF75D CCNT2 PHLPP2 ZNF614 ZNF776 FAM13A PNRC2 VPS54 RP11-488L18.4 ZNF268 ANKFY1 TRNT1 ZNF480 LSM11 THUMPD3 MTERF1 CEP170 DHX57 UBE2Q2
NBN SHLD2 ZNF880 ZNF551 ZNF845 DTWD1 ERCC6L2 STXBP4 PRDM4 PEX1 SLC25A24 ZDHHC17 SLC38A9 STIM2 ZNF529 ZNF829 TMEM260 CCDC88A ERCC8 TMF1 THAP9 ZNF841 ZNF836 NSD3 WASHC5
ZNF322 DYNC1LI2 TRIM37 ANGEL2 ERI2 HYCC2 ARFGEF1 CDC27 SKIC3 PARP4 USP8 PIK3C3 ZNF595 FAM149B1 ZNF701 ZNF44 ZNF433 ZNF225 WARS2 ZNF569 ZNF627 WASHC2C CAPN7 ZNF329 CSNK1A1
TOPORS HEATR3 EPC1 THAP12 MAP3K2 TMEM33 ATP11B YY1 STX6 ZNF546 XIAP ZNF354C SLC35A3 MKLN1 WDR48 NRP1 ITCH BET1 ZNF37BP CSNK2A1 RPL7L1 ZNF510 KIAA1143 ZNF432 EIF2AK3
RLF TAF1A FBXW11 DPY19L4 STX17 EPC2 NANP CNOT10 MAN1A2 ZNF211 COG3 INO80D NPHP3 DYRK2 C2orf69 ZNF254 STAG1 MDM2 MCM9 ZNF490 ZNF543 ZFYVE9 PIK3R4 BTBD7 BLZF1
RIMKLB ZRANB1 KAT6B TMEM184C C21orf91 GIGYF2 STXBP3 AASDH FBXO25 ZNF197 ZNF426 CCDC171 QTMAN LTN1 CHM ZNF780A NRIP1 WDR89 ZNF736 NOL10 SLC30A6 NAB1 ARHGAP12 ZFR DCTN5
PPP4R3A AGPS STAM SCAF11 MAPK8 RIC1 SRBD1 STXBP5 DMXL2 MTO1 TTC5 APPBP2 CCT6A3P EFHC1 GABPB1 RSRC1 HAUS2 ZNF256 ZFYVE16 POT1 CMTR2 IQCK GPATCH11 DDX6 TULP4
MED23 YAP1 EXD2 AEBP2 DNAI4 ZNF79 VIRMA ZNF823 NEK1 ZNF616 STAM2 ZNF773 ZNF141 DNAAF10 JRKL PALS1 NHLRC3 ZHX1 PIBF1 ERAP1 AASDHPPT ZNF518B CD2AP ZNF107 BTBD3
HLTF GPATCH2 OSGEPL1 PIK3CA DOP1A OSBPL8 CASP7 SNX16 EXOC5 ASXL2 LRRC37A17P NCBP1 CNTLN IBTK UBXN7 ABRAXAS1 ZNF625 USP3 ZBTB6 ZSCAN12 SACM1L ICE1 NCBP3 ZFP62 TMEM167A
SLC25A53 MLH3 PJA2 KLHL9 CCNC EXOC1 ZNF275 BIRC6 TTC3P1 RBM26 ZNF613 ZNF224 FAM151B ZNF420 APC LIN54 NUFIP2 PDE10A CDK13 ZBTB33 MIA2 SHQ1 U2SURP ZNF606 ZNF22
